Organism: Arabidopsis thaliana
Source: Gene Ontology annotations
Aspect: biological process
Evidence codes: IBA biological aspect of ancestor; IMP mutant phenotype

Genes annotated directly (3):
- ABCG32 (pleiotropic drug resistance 4): acts upstream of or within, IMP PMID:21628525
- ABCG13 (ABC-2 type transporter family protein): acts upstream of or within, IMP PMID:21232060 | involved in, IBA
- ABCG11 (white-brown complex-like protein): acts upstream of or within, IMP PMID:17951461 | involved in, IMP PMID:20035035; IBA

GO term: cutin transport
The directed movement of cutin into, out of or within a cell, or between cells, by means of some agent such as a transporter or pore. Cutin, which consists of C16-18 fatty acids, is the major component of the cuticle that covers the plant surface.
Identifier: GO:0080051
Parent terms: is a transport
